Organism: Homo sapiens
Source: Harmonizome dataset NURSA Protein-Protein Interactions
Set type: interacting protein
Association: protein-protein associations by co-occurrence of proteins in complexes recovered using IP-MS
Measurement: protein complex by immuno-precipitation followed by mass spectrometry

Genes (1):
- SHC1 (SHC adaptor protein 1)

Gene set: UBA5
ubiquitin-like modifier activating enzyme 5. This gene encodes a member of the E1-like ubiquitin-activating enzyme family. This protein activates ubiquitin-fold modifier 1, a ubiquitin-like post-translational modifier protein, via the formation of a high-energy thioester bond. Two alternatively spliced transcript variants encoding distinct isoforms have been found for this gene. A pseudogene located on chromosome 1 has also been identified. [provided by RefSeq, Jul 2008] (NCBI Entrez Gene Database, 79876)
Link: http://www.ncbi.nlm.nih.gov/gene/79876
